Organism: Xenopus laevis
Source: Alliance of Genome Resources disease annotations
Evidence codes: IEA electronic annotation

Associated genes (1):
- cln3.L (ceroid-lipofuscinosis, neuronal 3 L homeolog): implicated via orthology, IEA based on CLN3 (Hsa)

Disease: retinitis pigmentosa 101
A retinitis pigmentosa charaterized by macular edema, mild intraretinal pigment migration, and eventual widespread retinal atrophy that has material basis in compound heterozygous or homozygous mutation in the CLN3 gene on chromosome 16p12.
Identifier: DOID:0061299
Synonyms: RP101
Parent terms: is a autosomal recessive disease; is a retinitis pigmentosa
